Gene set: PMC4330385-supp Gkv024 nar-03005-x-2014-File010.pdf-20-ASH1L ASH1L
Species: Homo sapiens
Database: Enrichr library Rummagene transcription factors
Study: PMC4330385
Set type: gene sets mined from supplementary tables of open-access papers
Resource: https://rummagene.com/

Genes (30):
- ADAMTS4 (ADAM metallopeptidase with thrombospondin type 1 motif 4)
- ARHGAP30 (Rho GTPase activating protein 30)
- CASQ1 (calsequestrin 1)
- DDR2 (discoidin domain receptor tyrosine kinase 2)
- FCGR2A (Fc gamma receptor IIa)
- FCGR2B (Fc gamma receptor IIb)
- FCGR2C (Fc gamma receptor IIc (gene/pseudogene))
- FCGR3A (Fc gamma receptor IIIa)
- FCGR3B (Fc gamma receptor IIIb)
- GON4L (gon-4 like)
- GPATCH4 (G-patch domain containing 4 (gene/pseudogene))
- INSRR (insulin receptor related receptor)
- KCNJ10 (potassium inwardly rectifying channel subfamily J member 10)
- KHDC4 (KH domain containing 4, pre-mRNA splicing factor)
- MPZ (myelin protein zero)
- MRPL24 (mitochondrial ribosomal protein L24)
- NAXE (NAD(P)HX epimerase)
- NHLH1 (nescient helix-loop-helix 1)
- OLFML2B (olfactomedin like 2B)
- PEAR1 (platelet endothelial aggregation receptor 1)
- PMF1 (polyamine modulated factor 1)
- PMF1-BGLAP (PMF1-BGLAP readthrough)
- SLAMF6 (SLAM family member 6)
- SLC25A44 (solute carrier family 25 member 44)
- SMG5 (SMG5 nonsense mediated mRNA decay factor)
- SPATA46 (spermatogenesis associated 46)
- SPTA1 (spectrin alpha, erythrocytic 1)
- TAGLN2 (transgelin 2)
- UAP1 (UDP-N-acetylglucosamine pyrophosphorylase 1)
- YY1AP1 (YY1 associated protein 1)
